# GTP-Rho binding

Organism: Homo sapiens
Source: miEAA, miRPathDB GO Molecular function mature

microRNAs (3):
- hsa-miR-1296-5p
- hsa-miR-145-5p
- hsa-miR-582-5p
